microRNA set: EDN3
Species: Homo sapiens
Database: miEAA, miRTarBase mature

microRNAs (15):
hsa-miR-605-5p hsa-miR-4727-5p hsa-miR-513c-3p hsa-miR-513a-3p hsa-miR-4769-3p hsa-miR-8063 hsa-miR-6817-5p hsa-miR-4282 hsa-miR-6809-3p hsa-miR-3191-5p hsa-miR-3606-3p hsa-miR-6728-3p hsa-miR-4768-5p hsa-miR-4668-3p hsa-miR-6833-3p
